Organism: Homo sapiens
Source: miEAA, NPInter mature

microRNAs (4):
- hsa-miR-143-3p
- hsa-miR-570-3p
- hsa-miR-7-1-3p
- hsa-miR-7-2-3p

microRNA set: C18orf54
